Organism: Homo sapiens
Source: DGIdb

Targets (7):
- AR (androgen receptor): DTC
- CYP3A4 (cytochrome P450 family 3 subfamily A member 4): DTC
- EHMT2 (euchromatic histone lysine methyltransferase 2): DTC
- GFER (growth factor, augmenter of liver regeneration): DTC
- KDM4A (lysine demethylase 4A): DTC
- MAOA (monoamine oxidase A): inhibitor; ChEMBL
- MAOB (monoamine oxidase B): inhibitor; ChEMBL

Compound: PHENELZINE SULFATE
